Organism: Homo sapiens
Source: Enrichr library GO Biological Process 2026
Set type: genes annotated to a Gene Ontology biological process
Resource: http://www.geneontology.org/

Genes (54):
- AP1G1 (adaptor related protein complex 1 subunit gamma 1)
- AZGP1 (alpha-2-glycoprotein 1, zinc-binding)
- CADM1 (cell adhesion molecule 1)
- CD160 (CD160 molecule)
- CD1A (CD1a molecule)
- CD1B (CD1b molecule)
- CD1C (CD1c molecule)
- CD1D (CD1d molecule)
- CD1E (CD1e molecule)
- CD226 (CD226 molecule)
- CRTAM (cytotoxic and regulatory T cell molecule)
- CYRIB (CYFIP related Rac1 interactor B)
- FADD (Fas associated via death domain)
- HFE (homeostatic iron regulator)
- HLA-A (major histocompatibility complex, class I, A)
- HLA-B (major histocompatibility complex, class I, B)
- HLA-C (major histocompatibility complex, class I, C)
- HLA-DRA (major histocompatibility complex, class II, DR alpha)
- HLA-DRB1 (major histocompatibility complex, class II, DR beta 1)
- HLA-E (major histocompatibility complex, class I, E)
- HLA-F (major histocompatibility complex, class I, F)
- HLA-G (major histocompatibility complex, class I, G)
- IL12A (interleukin 12A)
- IL12B (interleukin 12B)
- IL12RB1 (interleukin 12 receptor subunit beta 1)
- IL21 (interleukin 21)
- IL23A (interleukin 23 subunit alpha)
- IL23R (interleukin 23 receptor)
- ITGAM (integrin subunit alpha M)
- KLRC1 (killer cell lectin like receptor C1)
- KLRC2 (killer cell lectin like receptor C2)
- KLRC3 (killer cell lectin like receptor C3)
- KLRC4 (killer cell lectin like receptor C4)
- KLRD1 (killer cell lectin like receptor D1)
- KLRK1 (killer cell lectin like receptor K1)
- LAMP1 (lysosome associated membrane protein 1)
- NCR3 (natural cytotoxicity triggering receptor 3)
- NECTIN2 (nectin cell adhesion molecule 2)
- NOS2 (nitric oxide synthase 2)
- PIK3C3 (phosphatidylinositol 3-kinase catalytic subunit type 3)
- PVR (PVR cell adhesion molecule)
- RAET1E (retinoic acid early transcript 1E)
- RAET1G (retinoic acid early transcript 1G)
- RAET1L (retinoic acid early transcript 1L)
- RASGRP1 (RAS guanyl releasing protein 1)
- SLAMF6 (SLAM family member 6)
- SPI1 (Spi-1 proto-oncogene)
- STAP1 (signal transducing adaptor family member 1)
- STX7 (syntaxin 7)
- TYROBP (transmembrane immune signaling adaptor TYROBP)
- ULBP1 (UL16 binding protein 1)
- ULBP2 (UL16 binding protein 2)
- ULBP3 (UL16 binding protein 3)
- XCL1 (X-C motif chemokine ligand 1)

Gene list: Positive Regulation of Leukocyte Mediated Cytotoxicity (GO:0001912)
